# trans

Organism: Homo sapiens
Source: Harmonizome dataset GeneRIF Biological Term Annotations
Set type: biological term
Association: gene-biological term associations from literature-supported statements describing functions of genes
Measurement: association by literature curation

Genes (103):
ABALON, ABI1, AQP3, ARF1, ARL6IP5, B2M, BACE1, BCR, BIRC5, BRAF, CCN2, CD209, CD22, CD36, CDH23, CDKN1A, CDKN1B, CDKN2A, CFTR, CHEK2, CHGA, CIITA, CLEC4A, CLEC4M, CROT,
CXCR4, CYBB, CYP21A2, CYP26B1, DLL1, DLX4, EIF5B, ESR1, FECH, FLG, FLNA, FOXP3, GAPDH, GGA1, GGA2, GGA3, GH1, GJB2, GREM1, GTF2I, HBA1, HBB, HBG1, HBG2, HID1,
HLA-DQB1, HLA-DRB1, HSPA2, IGF1R, IGH, IKBKB, IL2RA, IL6, INS, INSR, IRF1, KEL, KLF14, KSR2, L1CAM, MAP3K8, MAPK14, MAPT, MTOR, NBN, NOTCH1, OPA1, OSM, PAK2, PARN,
PNMT, POU2AF1, PPARG, PTPRM, RAP1A, RAP1GAP, RARA, RELA, RET, RHOBTB3, SCN3B, SERPINA1, SIGLEC1, SMAD3, SPI1, SREBF1, STAT3, STAT5B, TAMALIN, TARBP2, TASP1, TCOF1, TGFB1, TOR1A, TTC21B,
UBD, USE1, VTN
